Organism: Mus musculus
Source: Mouse Genome Informatics, Mammalian Phenotype annotations of single-gene genotypes

Genes whose perturbation gives this phenotype (7):
- Gbx2 (gastrulation brain homeobox 2): Gbx2<tm1.1Mrt>/Gbx2<tm1.1Mrt> PMID:9247335
- Park7 (Parkinson disease (autosomal recessive, early onset) 7): Park7<tm1Dsp>/Park7<tm1Dsp> PMID:23019375
- Phox2a (paired-like homeobox 2a): Phox2a<tm1.1Sgu>/Phox2a<tm1.1Sgu> PMID:10882479; Phox2a<tm1Jbr>/Phox2a<tm1Jbr> PMID:9115735
- Rnf180 (ring finger protein 180): Rnf180<tm1.1Jaru>/Rnf180<tm1.1Jaru> PMID:23926250
- Phox2b (paired-like homeobox 2b): Phox2b<tm1Jbr>/Phox2b<tm1Jbr> PMID:10736201; Phox2b<tm1(Phox2a)Mist>/Phox2b<tm1(Phox2a)Mist> PMID:16319924
- Ascl1 (achaete-scute family bHLH transcription factor 1): Ascl1<tm1(Neurog2)Fgu>/Ascl1<tm1(Neurog2)Fgu> PMID:11825874
- Prkn (parkin RBR E3 ubiquitin protein ligase): Prkn<tm1Tmd>/Prkn<tm1Tmd> PMID:15249681

Phenotype: abnormal locus ceruleus morphology
any structural anomaly of a dense cluster of neurons within the dorsorostral pons; it is the major location of neurons that release norepinephrine throughout the brain, and is responsible for physiological responses to stress and panic
Identifier: MP:0003661
Synonyms: abnormal locus coeruleus morphology
Parent terms: is a abnormal pons morphology
